Organism: Rattus norvegicus
Source: Gene Ontology annotations
Aspect: molecular function
Evidence codes: EXP inferred from experiment; IBA biological aspect of ancestor; IDA direct assay; IEA electronic annotation; ISO sequence orthology; TAS traceable author statement

Genes annotated directly (2):
- Atp4a (ATPase H+/K+ transporting subunit alpha): enables, EXP PMID:20921224; EXP PMID:22448261; TAS PMID:3023364; IEA; 2 more
- Atp12a (ATPase H+/K+ transporting non-gastric alpha2 subunit): contributes to, IDA PMID:16046397 | enables, EXP PMID:10644526; EXP PMID:7560093; IEA; ISO

GO term: P-type potassium:proton transporter activity
Enables the transfer of a solute or solutes from one side of a membrane to the other according to the reaction: ATP + H2O + H+(in) + K+(out) = ADP + phosphate + H+(out) + K+(in).
Identifier: GO:0008900
Synonyms: hydrogen/potassium-exchanging ATPase activity; hydrogen:potassium exchanging ATPase activity; hydrogen:potassium-exchanging ATPase activity
Parent terms: is a P-type proton-exporting transporter activity; is a P-type potassium transmembrane transporter activity
